3rd axillary sclerite
Drosophila melanogaster, FlyBase phenotype annotations (phenotypic class, or the anatomical structure affected)

A small sclerite of the wing hinge, located immediately anterior to the alula (FBbt:00004747).

Identifier: FBbt:00004740
Synonyms: pterale III
Parent terms: is a axillary sclerite

Genes whose perturbation gives this phenotype (1):
- sgg (shaggy): sgg<32> (ectopic, somatic clone)
